Organism: Rattus norvegicus
Source: Rat Genome Database disease ontology annotations
Evidence codes: ISO sequence orthology

Genes annotated directly (1):
- Fkbp14 (FKBP prolyl isomerase 14): ISO from OMIM; ISO from ClinVar PMID:28492532

Disease: Ehlers-Danlos syndrome kyphoscoliotic type 2
An Ehlers-Danlos syndrome that is characterized by severe muscle hypotonia at birth, progressive scoliosis, joint hypermobility, hyperelastic skin, myopathy, sensorineural hearing impairment, and normal pyridinoline excretion in urine and that has material basis in homozygous or compound heterozygous mutation in the FKBP14 gene on chromosome 7p15.
Identifier: DOID:0080735
Synonyms: EDSKMH; EDSKSCL2; Ehlers-Danlos syndrome with progressive kyphoscoliosis, myopathy, and hearing loss
Parent terms: is a autosomal recessive disease; is a muscular disease; is a Ehlers-Danlos syndrome; is a Hearing Loss; is a Kyphoscoliosis
